Organism: Homo sapiens
Source: miEAA, GO Annotations indirect mature

microRNAs (116):
hsa-miR-5006-3p hsa-miR-2115-5p hsa-miR-5011-5p hsa-miR-9-5p hsa-miR-26b-5p hsa-miR-3609 hsa-miR-519d-3p hsa-miR-877-3p hsa-miR-3924 hsa-miR-3182 hsa-miR-6833-3p hsa-miR-335-5p hsa-miR-6867-3p hsa-miR-17-5p hsa-miR-548h-3p hsa-miR-6792-3p hsa-miR-516a-3p hsa-miR-4723-3p hsa-miR-106b-5p hsa-miR-1238-3p hsa-miR-342-5p hsa-miR-6124 hsa-miR-4287 hsa-miR-7162-5p hsa-miR-5571-5p
hsa-miR-1236-3p hsa-miR-4778-3p hsa-miR-4691-5p hsa-miR-4659a-3p hsa-miR-7113-3p hsa-miR-6819-5p hsa-miR-6737-5p hsa-miR-607 hsa-let-7i-3p hsa-miR-548ac hsa-miR-4778-5p hsa-miR-6747-5p hsa-miR-106a-5p hsa-miR-4755-5p hsa-miR-4664-5p hsa-miR-204-5p hsa-miR-7155-5p hsa-miR-4463 hsa-miR-2276-5p hsa-miR-4753-3p hsa-miR-548z hsa-miR-93-5p hsa-miR-7106-3p hsa-miR-6846-3p hsa-miR-4799-5p
hsa-miR-141-5p hsa-miR-3153 hsa-miR-5591-3p hsa-miR-211-5p hsa-miR-6875-3p hsa-miR-4520-2-3p hsa-miR-4651 hsa-miR-608 hsa-miR-6769b-3p hsa-miR-4263 hsa-miR-548ah-5p hsa-miR-627-3p hsa-miR-3927-5p hsa-miR-4768-5p hsa-miR-3124-3p hsa-miR-1277-5p hsa-miR-6739-5p hsa-miR-6832-3p hsa-miR-6798-3p hsa-miR-6812-5p hsa-miR-6733-5p hsa-miR-516b-3p hsa-miR-548bb-3p hsa-miR-3978 hsa-miR-3613-3p
hsa-miR-3148 hsa-miR-4469 hsa-miR-6515-3p hsa-miR-4659b-3p hsa-miR-548as-3p hsa-miR-3667-5p hsa-miR-629-3p hsa-miR-20b-5p hsa-miR-3662 hsa-miR-660-5p hsa-miR-6749-3p hsa-miR-106b-3p hsa-miR-4652-3p hsa-miR-190a-3p hsa-miR-4685-3p hsa-miR-3646 hsa-miR-6809-3p hsa-miR-4667-3p hsa-miR-20a-5p hsa-miR-6766-5p hsa-miR-450a-1-3p hsa-miR-335-3p hsa-miR-505-3p hsa-miR-642a-5p hsa-miR-3183
hsa-miR-1470 hsa-miR-4520-3p hsa-miR-1-3p hsa-miR-5088-3p hsa-miR-6892-3p hsa-miR-6780a-3p hsa-miR-7850-5p hsa-miR-576-5p hsa-miR-4529-3p hsa-miR-548d-3p hsa-miR-130b-5p hsa-miR-6756-5p hsa-miR-4713-5p hsa-miR-145-5p hsa-miR-623 hsa-miR-526b-3p

microRNA set: cardiocyte differentiation (GO:0035051)
